# renal adenoma

Organism: Rattus norvegicus
Source: Alliance of Genome Resources disease annotations
Evidence codes: IAGP association of genotype and phenotype

Associated genes (1):
- Atp7b (ATPase copper transporting beta): implicated, IAGP (Atp7b<hts>) PMID:11509115; IAGP PMID:11509115

Identifier: DOID:2697
Synonyms: renal cell adenoma
Parent terms: is a kidney benign neoplasm; is a adenoma
